Organism: Homo sapiens
Source: Harmonizome dataset GO Molecular Function Annotations 2015
Set type: molecular function

Genes (12):
CCR7, CCR8, CCR9, GPR75, CCR4, CCR10, CCR3, CCR1, ACKR2, CCR6, CCR5, CCR2

Set: c-c chemokine receptor activity
Combining with a C-C chemokine and transmitting the signal from one side of the membrane to the other to initiate a change in cell activity. C-C chemokines do not have an amino acid between the first two cysteines of the characteristic four-cysteine motif. (Gene Ontology, GO_0016493)
Link: http://amigo.geneontology.org/amigo/term/GO:0016493
